Organism: Homo sapiens
Source: Enrichr library lncHUB lncRNA Co-Expression
Set type: genes whose expression correlates most with the named gene across public RNA-seq samples
Resource: https://amp.pharm.mssm.edu/lnchub/

Genes (100):
KCNAB1, C16orf89, MAOA, NKX2-1, DIO2, C22orf39, SLC4A5, ST6GAL2, TMED4, SLC26A7, IYD, ZBTB4, RSPH6A, MTCH1, PBX3, AFAP1L2, CTSB, ATP13A4, PPP1R21, DIO1, CYRIA, HHEX, TMEM243, CERT1, REEP5,
FOXE1, DUOX1, PLPP3, NPNT, TMEM215, TXNL1, TMEM50B, MUC15, CRYBG3, FSCN2, SFTA3, EXOC6, LRRC2, KCNJ15, SNX5, CLN5, SH3BGRL2, SPRING1, ITSN2, AFF1, INPP5J, RGL3, APLP2, TPMT, TSHR,
SDC2, DAPK2, PDIK1L, CPVL, SLC26A4, ZNF486, TCERG1L, TPO, DOCK9, LPCAT2, VSTM4, ENTPD1, TRMT9B, KCNJ16, TMEM245, NALF2, RIOX2, SLC25A29, ST3GAL5, STX12, SNX1, CNNM2, C16orf46, FRMD3, NT5C2,
RBBP9, LIPG, ZBED2, TMT1A, CDC50B, TCTN3, DRC11, SLC17A5, DUOXA1, CPQ, CROT, RAPGEF3, WDR86, PDE8B, MARVELD2, RCBTB1, PAX8, HIRA, ARMCX2, ST3GAL1, DUOX2, TG, LMO3, ITGA9, CMTM4

Gene set: ERVE-1
